ZNF660 (zinc finger protein 660)
Homo sapiens, ChEA3 tissue library, all tissues

Content: genes co-expressed with the factor in samples of this tissue

Co-expressed genes (300):
ZFP82, UQCRHL, ZC3H8, NAT1, TTC33, ST13P21, NCAPGP1, TEFM, COL28A1, CYSLTR1, RPL7P31, TMEM80, C1orf167, OLA1P3, PDE6A, MCF2L2, TTC19, ZBTB8B, LRRC37A7P, RP11-286N22.8, AP006285.1, AP006285.2, RP11-58E21.1, SPC25, SLC37A3,
CCDC122, ZNF382, ZNF793, HCAR1, BMPR1B, ZNF713, TCF23, AMN1, RP11-510I21.1, ACBD7, RP11-64C12.3, KANSL1L, SETMAR, PTGES3L, FAM221A, RARS1P1, HRH4, SWSAP1, HNRNPA1P19, WBP2NL, DRC8, OPRD1, RP11-307A17.2, RP11-44D5.1, TMA16P2,
POU5F2, KMO, OLA1P2, ZBTB8A, SLC19A4P, SLC9A4, SPATA6L, IZUMO2, RP11-2I17.1, AC016712.1, BNIP3P37, USHBP1, SIRT5, RNF8, HNRNPA1P74, PCDHA4, CA5A, ZNF385C, AC156455.2, TMA16P1, RNFT2, RP11-111F16.2, ZNF891, COL6A4P1, C6orf141,
ADNP, ADAMTSL3, ZNF442, MAP3K15, FOXL2NB, ZC3H11D, C2orf92, OR7D2, C2orf81, PTGR2, ZNF431, AP4S1, RP11-515E23.1, ASB3, ZNF716, RP11-15G8.1, ZNF121, TSLIG3C, RPS6KA5, INTU, STRC, NPFFR1, RP5-1000K24.2, ZNF99, PAAF1,
AC073065.3, AC000367.1, CIBAR1P2, CEACAM22P, ZBTB25, BMS1P8, ZNF714, FAM227A, HSPD1P6, MMS22L, SAG, ARK2N, TMEM212, CCDC30, L2HGDH, CRYBB2P1, TRIM73, ZNF814, CMB9-22P13.1, ZNF626, RP11-586D19.1, RP11-288E14.2, SENP7, PSPN, ZNF273,
SLC35E3, C17orf75, PRLHR, CTD-2521M24.4, RPL12P38, SRSF6, MPV17L, ZNF527, RPAP2, ORC4, ZNF26, FRK, ZDHHC15, KPNA5, RP11-266L9.1, AS3MT, CTC-281F24.3, YWHAQP5, ZNF283, TSEN2, C6orf62, HOGA1, ZNF829, KCTD19, ZKSCAN3,
ZNF519, FBXO22, ZNF100, ZNF726, TCEANC2, ZNF605, CCDC150, SRSF3, KCNG4, AC005176.2, ZFP14, HNRNPA1P3, ADGRD2, AGO3, TRIM59, RP11-362F19.2, DNMT3A, NCMAP, RPS20P22, TMEM213, SPRED3, ZNF500, MGAT4C, ZNF556, RP11-229P13.2,
TIAL1, RP3-499B10.3, SHISA9, HYKK, GEMIN6, DMC1, HTN3, ACP1, RP11-566K19.12, PACRGL, STMND1, KB-1980E6.2, RP1L1, ASPA, HINFP, ZNF286B, ZNF674, RP11-583F2.1, RP11-169L17.3, PSMG4, ACOXL, OPHN1, NUGGC, GABPB2, BNIP3P28,
WTIP, HAP1, PTBP2, CCDC169, TRMT10B, WDPCP, INO80C, ZNF471, ZNF774, METTL2B, PKD1L2, IFT22, CH17-164J11.1, TAS2R4, KCNV1, PCDHB11, MTFMT, ZNF587, MTND4P30, GVQW1, CEP112, CFAP92, GALR1, ACOT11, PPIP5K2,
CATSPER2, POLN, RRN3P1, MRPL42, LPO, CATIP, GRAMD4P3, MANSC1, ODF2L, ZNF788P, ASZ1, DCLRE1C, PCDHA9, RP1-76C18.1, KMT2E, DDX50P1, EIF4E, SEC14L6, EEF1GP4, ADRA1A, BCL2L15, RP11-551L14.4, RP5-961K14.2, MPLKIP, PLA2G4C,
ZNF724, AC012454.4, EPYC, ZNF8, ADAM28, RAD52, CRYZL1, SMC5, ZNF160, BMS1P16, FSIP2, CYP27C1, HUNK, ZNF19, CYB5R5, OR4A14P, NANOG, ABHD1, ZNF665, MTND1P10, GAN, CACYBP, RP11-44F14.1, CFAP97D1, CA14,
EFCAB12, PDCD6IPP2, VWA5B1, MYO18A, ZNF667, XKR4, CYP3A43, RP11-111M22.2, CRX, SMU1, ZNF554, AP002962.1, SCRG1, HERC2P5, SPDYE5, SLC36A2, APOOL, DISP2, ARL17B, PCDHB1, OR2A7, CFAP69, MIPOL1, ZNF850, DZANK1
